Gene list: histone lysine demethylation
Species: Homo sapiens
Database: Harmonizome dataset GO Biological Process Annotations
Description: The modification of a histone by the removal of a methyl group from a lysine residue. (Gene Ontology, GO_0070076)
Link: http://amigo.geneontology.org/amigo/term/GO:0070076
Set type: biological process
Association: gene-biological process associations from curated gene annotations
Measurement: association by literature curation

Genes (21):
KDM4A, KDM1B, KDM6A, KDM8, KDM4D, KDM4C, PHF2, KDM2B, UTY, KDM2A, HSF4, KDM5D, RIOX1, PHF8, KDM7A, KDM3A, KDM1A, KDM6B, UBE2B, KDM5C, KDM5B
